Organism: Homo sapiens
Source: Harmonizome dataset DISEASES Text-mining Gene-Disease Association Evidence Scores 2025
Set type: disease
Association: gene-disease associations from automated text-mining of biomedical literature
Measurement: association by text-mining

Genes (540):
ADGRG1, TUBB2B, TUBA1A, WDR62, TUBA8, RTTN, TUBB3, TUBG1, PIK3R2, SRPX2, TUBB2A, ARFGEF2, AKT3, TUBB4A, DYNC1H1, POMGNT1, RAB3GAP1, KIFBP, FLNA, FKTN, FIG4, ERMARD, TUBB, NDE1, KIF5C,
EMX2, EOMES, POMT1, RAB3GAP2, RELN, POMT2, ASPM, PAFAH1B1, DAG1, CCND2, FKRP, PI4KA, PAX6, BICD2, DEPDC5, EML1, COL4A1, SNAP29, TUBB6, LAMA2, PIK3CA, SCN3A, LAMC3, GPSM2, DCX,
AHI1, MTOR, POMGNT2, RXYLT1, MCPH1, OFD1, TBC1D20, CDK5RAP2, KIF2A, TRNP1, NPRL3, B3GALNT2, RAB18, TMEM216, STIL, COL4A2, TBR1, SCN2A, VAC14, SHH, SCN1A, FOXP2, BCL11B, BLOC1S2, NPRL2,
KIF7, TMEM161B, EMX1, NRXN2, TSC2, KATNB1, NPHP1, AKT1, TMEM67, SRD5A3, HSD17B4, RBFOX3, CC2D2A, NRXN1, ARL13B, ADGRG5, NDEL1, GMPPB, TMX2, ATP1A2, ADGRG3, ATP1A3, CEP152, PVALB, CPLANE1,
KIF26A, CEP63, FOXG1, RPGRIP1L, CEP135, GFAP, CUX1, GRIN2B, TCTN2, NEDD4L, VLDLR, CNTLN, GRIN2A, ACTG1, POMK, GNA12, MAP1B, NEUROG2, ATP6V0A2, KCNQ2, PTEN, ADGRV1, ARHGAP11B, CDKL5, TUBB1,
KIF1A, AP4S1, STXBP1, DCHS1, TUBB4B, SATB2, TUBA4A, KCNT1, KIF21A, GNAQ, TCTN3, ADGRG6, PIK3CG, NES, ARX, PEX10, PIBF1, ADGRF5, TSEN54, PIKFYVE, ADGRB3, PIK3CD, KIAA0586, PCNT, SYNGAP1,
CDK5, L1CAM, ADGRA2, PIK3CB, DDX3X, FMR1, C2CD3, GP1BB, PEX6, DPM2, ADGRB2, PEX13, AP4E1, LAMB1, PI4K2A, TBX1, CEP120, CALB1, COL3A1, CKMT1B, ZNF335, RHOA, CKB, PEX16, SPAST,
CKMT2, DOLK, OCLN, CKM, TUBB8, POU5F2, FAT4, MECP2, ADGRD1, KNL1, PPP1R35, CEP290, DISC1, ADGRF1, NR2F1, FGFR3, SCN8A, TSEN34, HESX1, INPP5E, FGF8, RASA1, ADGRE2, TTC7A, USP18,
GLI3, ADGRA1, CCDC88C, OPHN1, SOX2, SLC12A5, TBCD, ARHGEF9, NF1, TCTN1, CALB2, MPDZ, KIAA0753, PHC3, SZT2, SCARF2, TMEM231, CLIP1, PEX26, PEX12, PIK3C3, YWHAE, TRIM8, EPG5, ADGRL1,
RERE, PEX11B, NSD1, DPM1, NHEJ1, SIX3, JAM3, SLC12A2, PCDH19, IQSEC2, TMEM237, HOPX, OTX2, GRIN1, B9D2, GRIN2D, LNX1, LAMA1, LARGE1, CHMP1A, CEP41, MKS1, ADGRB1, PEX5, NEUROD6,
CELSR3, RORB, COL18A1, PGAP2, ALG13, KIF3A, SCN1B, CNTNAP2, GNA13, EHHADH, CELSR2, DPM3, MAST1, INTS8, FEZF2, KIF5A, PEX2, ANKLE2, CDC42, FABP7, LZTR1, SASS6, CIB3, LGI2, GPHN,
TSC1, ALG11, AKT2, ESX1, PRICKLE1, TUBD1, TSFM, GPR161, SUFU, CDH17, DGCR6, CACNA1A, AP1S2, SEPTIN5, EFHC1, RABIF, RAB3A, AP4M1, SEMA3A, PEX7, POU3F2, ECEL1, SLC25A22, CHAMP1, IFT88,
OLIG2, PPP2R5D, TUBGCP6, AGRN, GAD1, CHD7, IFT80, B9D1, FAM234B, ALG1, CEP170B, GRIN3A, SLIT3, NR2E1, LAGE3, SUOX, RFX1, DUSP16, PHOX2A, TSEN2, GMPPA, SLC1A3, SLIT1, TTC7B, RHEB,
PTCH1, LHX2, PHC1, CA4, NIN, KCNQ3, TTL, MOCS2, CNTN2, DLX1, ACTB, TPGS1, SCP2, HYLS1, TUBA1B, CSPP1, DMD, TTLL7, MAPK8IP3, PNPO, TUBA1C, MOCS1, LRP8, SLC35A2, FOXC1,
CELSR1, IBA57, PDHA1, COL6A2, POMC, ZIC2, ADGRL3, CUX2, PRRT2, COL6A1, ROBO3, AUTS2, DLL1, POGZ, RAB39B, KANK1, EGFLAM, SMO, RANBP2, CTNNB1, STRADA, ALX4, HSPG2, ZBTB18, CENPE,
SPIN4, ADGRL2, FGF17, MARCKS, TMEM161A, GFM1, NEUROD2, PEX19, ZIC1, WDR73, BICDL1, BORCS5, MTMR2, RDH14, FGF10, DCTN1, SOX3, GSK3B, CEP83, POTEF, BDNF, OR2AG1, ASCL1, PRODH, KIF14,
DPAGT1, ALG3, PI4K2B, NFIA, TXNDC15, CRPPA, PLEK2, BBS1, GNAO1, SCLT1, AP4B1, SMAD9, PLEK, COMT, CEP170, ZDHHC8, SCT, ADGRL4, PCDH10, FGF18, NTN1, DNAH8, GNB1, DOCK7, ETFRF1,
GABRD, FGF9, CELF4, PARD3, TTC21B, ITSN1, FLVCR2, CRADD, CEP164, GAPDH, MED25, KCNC3, MAD2L1BP, FGF22, FGFR1, CACNA1E, OLIG1, GLI1, TULP3, KIF4A, NKX2-1, EFR3B, SIK1, UBE3A, MID2,
CNTNAP1, ATAT1, DLX5, ZNF74, PHF10, NOTCH2NLB, PLCB1, SSTR3, RANBP1, FGF4, ADGRG4, CHD8, NAPA, FGF3, SPTAN1, HAPLN1, TUBG2, RAB2A, ACOX1, FGF16, FGF6, KPTN, SELENON, IGF1, SNAP47,
FGF20, MAF, ROBO1, TBC1D7, GNPAT, B4GAT1, CEP85, RARS2, FGF5, RHBDL2, MED12, ELOVL4, NCAPD3, TP53RK, TBCB, POLR3A, ALG6, NEFH, PNKP, MAPRE3, CRKL, GABRG2, FGF7, SLC9A6, DGCR2,
AFDN, SHANK3, NRIP2, NFIX, EFR3A, MBD5, CDC45, SYNE2, BICDL2, GRIN2C, ADGRE5, TUBGCP4, TBC1D32, PLAUR, CPT2, DOCK6, CCP110, DLG4, GNA14, TUBA4B, OR13H1, CEP57, TUBE1, PTPRZ1, ACVRL1,
FGD1, EHMT1, MPI, MANSC1, TTLL6, FXYD7, GLDC, GSX2, OSGEP, TBC1D24, CBLN2, TUBA3E, RPS6, KIF21B, SYNJ1

Gene set: Polymicrogyria
A congenital abnormality of the cerebral hemisphere characterized by an excessive number of small gyri (convolutions) on the surface of the brain. (Human Phenotype Ontology, HP_0002126)
